Organism: Sus scrofa
Source: Gene Ontology annotations
Aspect: molecular function
Evidence codes: IBA biological aspect of ancestor; IEA electronic annotation

Genes annotated directly (1):
- RIDA: enables, IBA

Genes annotated directly: enables, IEA (6):
- ADA
- ADA2
- AMPD1
- AMPD2
- AMPD3
- MAPDA

Further genes annotated to more specific terms (20):
GNPDA2, ADAT2, ADAD1, ADARB2, DCTD, CDADC1, ADARB1, CDA, GDA, GNPDA1, LACC1, ADAD2, ZBP1, APOBEC2, A0A287A3I4, AICDA, A0A8D1IP51, APOBEC1, ADAT1, ADAR

GO term: deaminase activity
Catalysis of the removal of an amino group from a substrate, producing a substituted or nonsubstituted ammonia (NH4+/NH2R).
Identifier: GO:0019239
Parent terms: is a hydrolase activity, acting on carbon-nitrogen (but not peptide) bonds
Child terms with annotated genes: double-stranded RNA adenosine deaminase activity (6); adenosine deaminase activity (11); cytidine deaminase activity (7); dCMP deaminase activity (2); glucosamine-6-phosphate deaminase activity (2); dCTP deaminase activity (1); guanine deaminase activity (1); 2'-deoxyadenosine deaminase activity (1); adenosine-phosphate deaminase activity (3); N6-methyl-AMP deaminase activity (1); 2-iminobutanoate/2-iminopropanoate deaminase activity (1)
